# positive regulation of erythrocyte differentiation

Organism: Homo sapiens
Source: Harmonizome dataset GO Biological Process Annotations 2025
Set type: biological process
Association: gene-biological process associations from curated gene annotations
Measurement: association by literature curation

Any process that activates or increases the frequency, rate or extent of erythrocyte differentiation. (Gene Ontology, GO_0045648)

Genes (28):
ABCB10 TAL1 PRMT1 STAT5B ACVR1B MAPK14 HSPA1B INHBA HSPA1A ZNF16 RHEX MAPK11 PRKDC STAT1 GLUL MBD4 NCKAP1L HMGB2 ETS1 MIA3 STAT3 ANKRD54 MIMS2 FOXO3 GATA1
BRD1 ACVR2A HIF1A

Link: http://amigo.geneontology.org/amigo/term/GO:0045648
